# PMC9245788-Suppl TableS3-S5.docx-1-PM DM 1 DMPK

Organism: Homo sapiens
Source: Enrichr library Rummagene kinases
Set type: gene sets mined from supplementary tables of open-access papers
Resource: https://rummagene.com/

Genes (13):
AAMDC ALDH5A1 BHLHE41 CAMK2G CLASP2 EML1 HOXA10 MED14 PGAM2 SLC16A1 TFRC UQCRB USP46

Study: PMC9245788
